Gene list: Core Mediator Complex (GO:0070847)
Species: Homo sapiens
Database: Enrichr library GO Cellular Component 2026
Set type: genes annotated to a Gene Ontology cellular component
Resource: http://www.geneontology.org/

Genes (9):
MED14, MED15, MED17, MED18, MED26, MED31, MED4, MED6, MED8
